Set: Human papillomavirus 197 E6 (gene: E6)
Species: Homo sapiens
Database: Enrichr library Virus-Host PPI P-HIPSTer 2020
Set type: human proteins that interact, or are predicted to interact, with a virus or viral protein
Resource: http://phipster.org/

Genes (13):
ATM, BAG3, GRB2, ITGA4, SFN, SRC, STAT1, YWHAB, YWHAE, YWHAG, YWHAH, YWHAQ, YWHAZ
